Organism: Rattus norvegicus
Source: Gene Ontology annotations
Aspect: biological process
Evidence codes: IBA biological aspect of ancestor; IEA electronic annotation; ISO sequence orthology; ISS sequence or structural similarity

Genes annotated directly (6):
- Cblb (Cbl proto-oncogene B): acts upstream of or within, ISO | involved in, ISS; ISO
- Cd274 (CD274 molecule): involved in, IBA; ISO
- Dusp22 (dual specificity phosphatase 22): acts upstream of or within, ISO | involved in, IEA; ISO
- Fyn (FYN proto-oncogene, Src family tyrosine kinase): involved in, ISS; IEA; ISO
- Lag3 (lymphocyte activating 3): involved in, ISS; IEA; ISO
- Pvrig (PVR related immunoglobulin domain containing): involved in, IEA; IBA; ISO

Genes annotated directly: involved in, ISO (11):
- Itpripl1 (ITPRIP like 1)
- Dusp3 (dual specificity phosphatase 3)
- Laptm5 (lysosomal protein transmembrane 5)
- Pdcd1 (programmed cell death 1)
- Ezr (ezrin)
- Lilrb4 (leukocyte immunoglobulin like receptor B4)
- Ptpn22 (protein tyrosine phosphatase, non-receptor type 22)
- Lgals3 (galectin 3)
- Gbp1 (guanylate binding protein 1)
- Pdcd1lg2 (programmed cell death 1 ligand 2)
- Fgl1 (fibrinogen-like 1)

Genes annotated directly: acts upstream of or within, ISO (6):
Ubash3a Btnl2 Ptpn6 Pawr Btn2a2 Elf1

Genes annotated directly: involved in, IEA; ISO (10):
Btrc Cbl Cd160 Csk Ctla4 Nck1 Prnp Ptprj Sh2d1a Sla2

Genes annotated directly: involved in, ISS; ISO (5):
Ceacam1, Dgkz, Ptpn11, Ptpn2, Thy1

GO term: negative regulation of T cell receptor signaling pathway
Any process that stops, prevents, or reduces the frequency, rate or extent of signaling pathways initiated by the cross-linking of an antigen receptor on a T cell.
Identifier: GO:0050860
Synonyms: down regulation of T cell receptor signaling pathway; down-regulation of T cell receptor signaling pathway; downregulation of T cell receptor signaling pathway; negative regulation of T cell receptor signalling pathway; negative regulation of T lymphocyte receptor signaling pathway; negative regulation of T lymphocyte receptor signalling pathway
Parent terms: is a regulation of T cell receptor signaling pathway; is a negative regulation of antigen receptor-mediated signaling pathway
Regulates: negatively regulates T cell receptor signaling pathway
